Organism: Mus musculus
Source: Alliance of Genome Resources curated wild-type expression
Aspect: anatomical structure

Genes expressed here (5):
- Runx2 (runt related transcription factor 2): (TS21, RNA in situ) PMID:14516670; (TS24, RNA in situ) PMID:14516670; 2 more
- Runx3 (runt related transcription factor 3): (TS22, RNA in situ) PMID:14516670; (TS21, RNA in situ) PMID:14516670; 1 more
- Mmp2 (matrix metallopeptidase 2): (TS22, RNA in situ) PMID:9108368
- Lef1 (lymphoid enhancer binding factor 1): (TS22, immunohistochemistry) PMID:7958926
- Eif3i (eukaryotic translation initiation factor 3, subunit I): (TS21, immunohistochemistry) PMID:22260994

Further genes annotated to more specific terms (195):
Acp5, Acta2, Alcam, Aldh1a1, Aldh1a2, Aldh1a3, Apcdd1, Axin2, Barx1, Bcl11b, Becn1, Bglap, Bglap2, Bgn, Bmp2, Bmp4, Bmp7, Bmpr1a, Bmpr1b, Bmpr2, Brd9, Bsg, Btrc, Casp12, Casp3,
Cd34, Cdc50b, Cdk4, Chrd, Cldn11, Cldn5, Cnbp, Col12a1, Col14a1, Col1a1, Cpne7, Crabp1, Crabp2, Creb3l1, Ctnnb1, Dab1, Dact1, Dact3, Dkk1, Dkk2, Dkk3, Dlx1, Dlx2, Dlx3, Dlx4,
Dlx5, Dlx6, Dmp1, Dnaja1, Dspp, Eaf2, Egfr, Egr1, Ehmt2, Emx2, Enpp2, Epas1, Erbb2, Etv5, Fam20c, Fgf10, Fgf3, Fgf4, Fgf9, Foxb1, Fxn, Gapdh, Gli1, Grem1, Gtf2i,
Gtf2ird1, Hand2, Hey1, Hey2, Hhip, Hif1a, Hmga2, Hnrnpab, Hnrnpr, Hoxb6, Hsp90aa1, Hspa8, Hyal2, Ibsp, Inhba, Itga4, Itgb5, Kctd1, Kdr, Kif4, Klf4, Lhx8, Lin28a, Lrp4, Ltbp3,
Ly6a, Map1lc3a, Mcam, Mcm5, Mcm7, Mdk, Mir143, Mir145a, Mir875, Mki67, Mmp11, Mmp9, Msx1, Msx2, mt-Atp6, Nanog, Nes, Notch1, Notch2, Nt5e, Ntn1, Ntn3, Nucleolin, Pax9, Pcdhga12,
Pcna, Pdgfa, Pdgfb, Pdgfra, Pdgfrb, Pdlim7, Pecam1, Pgk1, Pianp, Postn, Prkar1a, Prnp, Prph, Prrx1, Prrx2, Ptch1, Ptprc, Rab23, Rbp1, Reln, Rpl21, Sack1h, Satb2, Sdc1, Sdc2,
Sdc3, Sdc4, Sema3a, Sema3b, Set, Six1, Slc26a2, Slc2a1, Slc2a2, Smoc2, Snai1, Sost, Sostdc1, Spp1, Spry4, Tbx2, Tcf7, Tead1, Tfap2a, Tfap2b, Tgfb2, Tgfbr2, Thy1, Timp1, Timp2,
Tjp1, Tmsb10, Tnc, Tor1aip2, Traf1, Traf4, Traf6, Tuft1, Vsnl1, Wnt10a, Wnt10b, Wnt11, Wnt4, Wnt5a, Wnt5b, Wnt6, Xbp1, Yeats4, Zeb1, Zfp354c

Structure: lower jaw tooth mesenchyme
Identifier: EMAPA:32876
Parent terms: is a lower jaw mesenchyme; part of lower jaw tooth; part of tooth mesenchyme
Child terms with annotated genes: lower jaw incisor mesenchyme (85); lower jaw molar mesenchyme (158); lower jaw tooth dental papilla (114)
